# Regulation of Cellular Respiration (GO:0043457)

Organism: Homo sapiens
Source: Enrichr library GO Biological Process 2026
Set type: genes annotated to a Gene Ontology biological process
Resource: http://www.geneontology.org/

Genes (21):
ACTN3, ARL2, CBFA2T3, ETFRF1, IDE, IFNAR1, IFNG, IFNLR1, IL10RB, IL4, NOP53, NOS2, OAS1, PNPT1, PRDM16, PRELID1, SHMT2, SLC35A4, STARD7, TRAP1, VCP
